Organism: Mus musculus
Source: miEAA, miRWalk Organs mature

microRNAs (2):
- mmu-miR-298-5p
- mmu-miR-328-3p

microRNA set: NIH 3T3 Cells
